# rno-miR-652-3p

Organism: Rattus norvegicus
Source: miRDB v6.0
Method: targets predicted by MirTarget, scored from 50 to 100; a score above 80 is most likely real

Predicted targets, score 80 to 90 (1):
Nptn
